microRNA set: Complement cascade
Species: Homo sapiens
Database: miEAA, miRPathDB Reactome mature

microRNAs (2):
hsa-miR-335-5p, hsa-miR-518c-5p
